Organism: Homo sapiens
Source: SynGO expert annotations, shown on human orthologs

Genes annotated directly (163):
- ABI1: (Intact tissue, Cultured neurons, Non-neuronal tissue, Antibody, Electron Microscopy, Confocal, Western blot, Biochemical fractionation, Protein-protein interaction) PMID 17304222; (Cultured neurons, Over-expression, Super resolution) PMID 25293574; (Intact tissue, Cultured neurons, Antibody, Electron Microscopy, Wide-field fluorescence, Western blot, Biochemical fractionation) PMID 17304222
- ABL1: (Intact tissue, Cultured neurons, Over-expression, Antagonist / agonist, Antibody, Confocal, IP + WB/MSMS) PMID 20220006
- ABLIM1: (Intact tissue, Antibody, Western blot, IP + WB/MSMS) PMID 19455133
- ADGRA1: (Intact tissue, Cultured neurons, Antibody, Super resolution, Mass-spectrometry, Biochemical fractionation) PMID 28935861
- AGAP3: (Intact tissue, Cultured neurons, Antibody, Confocal, Western blot, Biochemical fractionation) PMID 23904596
- ALS2: (Intact tissue, Cultured neurons, Antibody, Over-expression, IP + WB/MSMS, Confocal) PMID 17093100
- AMOT: (Cultured neurons, Intact tissue, Antibody, Over-expression, Confocal, Western blot, Biochemical fractionation, IP + WB/MSMS) PMID 29317530
- ANK3: (Cultured neurons, Antibody, Confocal, IP + WB/MSMS) PMID 33398084
- ANKS1B: (Intact tissue, Antibody, Electron Microscopy, Western blot, Biochemical fractionation) PMID 20575057
- APBB1: (Intact tissue, Antibody, Electron Microscopy) PMID 16330549
- ARF1: (Intact tissue, Cultured neurons, Non-neuronal tissue, Over-expression, Antibody, Western blot, Biochemical fractionation, IP + WB/MSMS) PMID 23889934
- ARHGAP32: (Intact tissue, Cultured neurons, Antibody, Western blot, Biochemical fractionation, IP + WB/MSMS, Confocal) PMID 12531901
- ARHGAP33: (Cultured neurons, Non-neuronal tissue, Intact tissue, Over-expression, Antibody, Confocal, IP + WB/MSMS) PMID 24003235
- ARHGAP44: (Intact tissue, Antibody, Electron Microscopy, Protein-protein interaction) PMID 23739967
- ARPC5: (Cultured neurons, Over-expression, Super resolution) PMID 25293574
- ARRB1: (Intact tissue, Antibody, Electron Microscopy) PMID 1517224
- ARRB2: (Intact tissue, Antibody, Electron Microscopy) PMID 1517224
- AURKA: (Intact tissue, Cultured neurons, Antibody, Confocal, Western blot, Biochemical fractionation) PMID 11980711
- BAIAP2: (Cultured neurons, Over-expression, Super resolution) PMID 25293574
- BRSK1: (Intact tissue, Antibody, Western blot, Biochemical fractionation) PMID 16630837
- CAMK1: (Cultured neurons, Antibody, Confocal, Western blot, Biochemical fractionation) PMID 18184567
- CAMK2A (calcium/calmodulin dependent protein kinase II alpha): (Intact tissue, Antibody, Electron Microscopy, Biochemical fractionation) PMID 20878786
- CAMK2B: (Intact tissue, Antibody, Electron Microscopy, Biochemical fractionation) PMID 20878786
- CAPN1: (Intact tissue, Antibody, Electron Microscopy) PMID 2843999
- CAPZB: (Intact tissue, Antibody, Electron Microscopy, Confocal) PMID 20545768
- CASP3: (Intact tissue, Antibody, Western blot, Biochemical fractionation, Electron Microscopy) PMID 21151119
- CD200: (Intact tissue, Antibody, Super resolution) PMID 27565350
- CHMP2B: (Intact tissue, Cultured neurons, Over-expression, Antibody, Electron Microscopy, Confocal, Western blot, Mass-spectrometry, Biochemical fractionation, IP + WB/MSMS) PMID 25698751
- CHMP4B: (Intact tissue, Antibody, Western blot, Biochemical fractionation) PMID 25698751
- CPEB1: (Intact tissue, Cultured neurons, Antibody, Confocal, Western blot, Biochemical fractionation) PMID 9856468
- CRTAC1: (Cultured neurons, Antibody, Super resolution) PMID 33658590
- CRTC1 (CREB regulated transcription coactivator 1): (Intact tissue, Cultured neurons, Non-neuronal tissue, Antibody, Confocal, Western blot, Biochemical fractionation, Protein-protein interaction) PMID 22770221
- CTNND2: (Intact tissue, Cultured neurons, Antibody, Confocal, Western blot, Biochemical fractionation, IP + WB/MSMS) PMID 17687028; (Intact tissue, Antibody, Western blot, Biochemical fractionation, IP + WB/MSMS) PMID 12453475
- CYLD: (Cultured neurons, Antibody, Electron Microscopy) PMID 24614225
- DAPK1: (Intact tissue, Cultured neurons, Antibody, Microscopy, IP + WB/MSMS) PMID 20141836
- DBN1: (Intact tissue, Antibody, Electron Microscopy) PMID 17559090
- DDX3X: (Intact tissue, Cultured neurons, Antibody, Confocal, IP + WB/MSMS) PMID 20131911
- DGCR8: (Intact tissue, Antibody, Western blot, Biochemical fractionation, IP + WB/MSMS) PMID 22897173
- DGKZ: (Intact tissue, Cultured neurons, Antibody, Electron Microscopy, Confocal, Western blot, Biochemical fractionation, IP + WB/MSMS) PMID 19229292
- DISC1: (Intact tissue, Antibody, Electron Microscopy) PMID 16736468
- DLG5: (Intact tissue, Antibody, Western blot, Biochemical fractionation) PMID 25232112
- DNAJB1: (Intact tissue, Antibody, Electron Microscopy, Western blot, Biochemical fractionation) PMID 9878698
- DPYSL2: (Intact tissue, Antibody, Genetic transformation, Western blot, Biochemical fractionation, Electrophysiology) PMID 27249678
- DROSHA: (Intact tissue, Cultured neurons, Antibody, Confocal, Western blot, Biochemical fractionation, IP + WB/MSMS) PMID 22897173
- DRP2 (dystrophin related protein 2): (Intact tissue, Antibody, Confocal, Western blot, Biochemical fractionation) PMID 11083927
- DTNBP1: (Intact tissue, Antibody, Electron Microscopy, Biochemical fractionation) PMID 16980328
- DVL1: (Intact tissue, Cultured neurons, Antibody, Confocal, Western blot, Biochemical fractionation) PMID 21670302
- DYNLL2: (Intact tissue, Cultured neurons, Antibody, Electron Microscopy, Microscopy, Western blot, Biochemical fractionation, IP + WB/MSMS, Y2H) PMID 10844022
- EEF2K: (Intact tissue, Antibody, Western blot, Biochemical fractionation) PMID 12711090
- EGLN1: (Intact tissue, Cultured neurons, Antibody, Confocal, Western blot, Biochemical fractionation) PMID 26972007
- EIF3A: (Intact tissue, none of the above, Mass-spectrometry, Biochemical fractionation) PMID 25211037
- EIF3E (eukaryotic translation initiation factor 3 subunit E): (Intact tissue, none of the above, Mass-spectrometry, Biochemical fractionation) PMID 25211037
- EIF4G2 (eukaryotic translation initiation factor 4 gamma 2): (Intact tissue, none of the above, Mass-spectrometry, Biochemical fractionation) PMID 25211037
- EPS8: (Intact tissue, Antibody, Electron Microscopy) PMID 17223277
- FRMPD4: (Intact tissue, Cultured neurons, Antibody, Confocal, Electron Microscopy) PMID 22561452; (Intact tissue, Cultured neurons, Non-neuronal tissue, Over-expression, Antibody, Whole-cell patch clamp, Electrophysiology, IP + WB/MSMS, Y2H) PMID 19118189
- GPSM2: (Intact tissue, Cultured neurons, Antibody, Electron Microscopy, IP + WB/MSMS, Y2H, Confocal) PMID 16299499
- GRIP1: (Intact tissue, Antibody, Electron Microscopy, Western blot, Biochemical fractionation) PMID 10436050
- GRIP2: (Intact tissue, Antibody, Western blot, Biochemical fractionation) PMID 10436050
- GRK2: (Intact tissue, Antibody, Electron Microscopy) PMID 1403099
- GRK3: (Intact tissue, Antibody, Electron Microscopy) PMID 1403099
- GSK3B (glycogen synthase kinase 3 beta): (Intact tissue, Antibody, Electron Microscopy) PMID 20111716
- HNRNPA2B1: (Cultured neurons, Antibody, Wide-field fluorescence, Western blot, Mass-spectrometry, Biochemical fractionation) PMID 22238095
- HNRNPA3 (heterogeneous nuclear ribonucleoprotein A3): (Intact tissue, Cultured neurons, Over-expression, Confocal, Mass-spectrometry, Biochemical fractionation) PMID 15169875; (Intact tissue, none of the above, Mass-spectrometry, Biochemical fractionation) PMID 15169875
- HNRNPD: (Cultured neurons, Antibody, Wide-field fluorescence, Western blot, Mass-spectrometry, Biochemical fractionation) PMID 22238095
- HNRNPH1: (Intact tissue, none of the above, Mass-spectrometry, Biochemical fractionation) PMID 14532281
- HNRNPH2: (Intact tissue, none of the above, Mass-spectrometry, Biochemical fractionation) PMID 14532281
- HNRNPM: (Cultured neurons, Antibody, Wide-field fluorescence, Western blot, Mass-spectrometry, Biochemical fractionation) PMID 22238095
- HOMER1: (Intact tissue, Antibody, Electron Microscopy) PMID 10433269
- HOMER2: (Intact tissue, Antibody, Electron Microscopy) PMID 24530450
- HOMER3: (Intact tissue, Antibody, Electron Microscopy) PMID 24530450
- HSPA8: (Intact tissue, Cultured neurons, Antibody, Electron Microscopy, Confocal, Western blot, Biochemical fractionation) PMID 11230095; (Intact tissue, Antibody, Electron Microscopy) PMID 9878698
- INPP4A: (Intact tissue, Genetic transformation, Antibody, Biochemical fractionation, Western blot) PMID 20463662
- KALRN: (Intact tissue, Cultured neurons, Over-expression, Antibody, Confocal, Whole-cell patch clamp, IP + WB/MSMS) PMID 18031682
- KPNA1 (karyopherin subunit alpha 1): (Intact tissue, Cultured neurons, Antibody, Confocal, Western blot, Biochemical fractionation) PMID 15603742
- KPNA2: (Intact tissue, Cultured neurons, Antibody, Confocal, Western blot, Biochemical fractionation) PMID 15603742
- LZTS3: (Intact tissue, Cultured neurons, Antibody, Electron Microscopy, Confocal, Western blot, Biochemical fractionation, IP + WB/MSMS, Y2H) PMID 16522626
- MAGI2: (Intact tissue, Cultured neurons, Antibody, Confocal, Biochemical fractionation, Protein-protein interaction) PMID 9694864
- MAP1A: (Intact tissue, Cultured neurons, Antibody, Confocal, Western blot, Biochemical fractionation, Electron Microscopy) PMID 18971475
- MAP2K1 (mitogen-activated protein kinase kinase 1): (Intact tissue, Antibody, Western blot, Biochemical fractionation) PMID 7478291
- MAPK1: (Intact tissue, Antibody, Western blot, Biochemical fractionation) PMID 7478291
- MDM2: (Cultured neurons, Intact tissue, Antagonist / agonist, Antibody, Confocal, IP + WB/MSMS) PMID 21849563
- MIB1: (Intact tissue, Cultured neurons, Antibody, Electron Microscopy, Confocal, Western blot, Biochemical fractionation, Mass-spectrometry) PMID 17728463
- MPDZ: (Intact tissue, Cultured neurons, Antibody, Confocal, Western blot, Biochemical fractionation, IP + WB/MSMS) PMID 15312654
- MYO6: (Intact tissue, Cultured neurons, Genetic transformation, Antibody, Wide-field fluorescence, Biochemical fractionation, IP + WB/MSMS) PMID 15657400
- NCKAP1: (Cultured neurons, Over-expression, Super resolution) PMID 25293574
- NEGR1: (Intact tissue, Antibody, Electron Microscopy) PMID 12617969
- NEURL1: (Cultured neurons, Intact tissue, Antibody, Confocal, Western blot, Biochemical fractionation) PMID 22153079
- NUMB: (Intact tissue, Cultured neurons, Cell-free system, Over-expression, Antibody, Confocal, IP + WB/MSMS) PMID 16394100
- OPCML (opioid binding protein/cell adhesion molecule like): (Intact tissue, Antibody, Electron Microscopy) PMID 12617969
- PAK1: (Intact tissue, Cultured neurons, Antibody, Wide-field fluorescence, Western blot, Biochemical fractionation) PMID 15182717
- PAK2: (Intact tissue, Antibody, Wide-field fluorescence, Western blot, Biochemical fractionation) PMID 15182717
- PAK3: (Intact tissue, Antibody, Wide-field fluorescence, Western blot, Biochemical fractionation) PMID 15182717
- PAK6: (Intact tissue, none of the above, Mass-spectrometry, Biochemical fractionation) PMID 25211037
- PCBP1: (Intact tissue, none of the above, Mass-spectrometry, Biochemical fractionation) PMID 14532281
- PCBP2: (Intact tissue, none of the above, Mass-spectrometry, Biochemical fractionation) PMID 16507876
- PCDH7: (Cultured neurons, Over-expression, Antibody, Confocal, Western blot, Biochemical fractionation) PMID 32616769
- PDLIM4: (Cultured neurons, Intact tissue, Antibody, Confocal, Western blot, Biochemical fractionation) PMID 15456832
- PHB1: (Intact tissue, none of the above, Mass-spectrometry, Biochemical fractionation) PMID 17623647
- PHB2: (Intact tissue, none of the above, Mass-spectrometry, Biochemical fractionation) PMID 17623647
- PIP5K1C: (Intact tissue, Cultured neurons, Over-expression, Antibody, Confocal, Western blot, Biochemical fractionation) PMID 22243752
- PJA2: (Intact tissue, Antibody, Electron Microscopy) PMID 7623148
- PLCB4: (Intact tissue, Antibody, Electron Microscopy, Western blot, Biochemical fractionation) PMID 15579147
- PLEKHA5: (Intact tissue, Cultured neurons, Antibody, Super resolution, Mass-spectrometry, Biochemical fractionation) PMID 28935861
- PPFIA2: (Cultured neurons, Over-expression, Confocal, IP + WB/MSMS) PMID 30021165
- PPP1R9A: (Intact tissue, Antibody, Electron Microscopy) PMID 15217898
- PPP1R9B: (Intact tissue, Antibody, Electron Microscopy) PMID 14694533; (Intact tissue, Antibody, Electron Microscopy) PMID 9275233
- PRICKLE1: (Cultured neurons, Antibody, Super resolution) PMID 34613779
- PRICKLE2: (Cultured neurons, Intact tissue, Antibody, Electron Microscopy, Western blot, Biochemical fractionation, Confocal) PMID 21324980; (Cultured neurons, Antibody, Super resolution) PMID 34613779
- PRKCZ: (Intact tissue, Antibody, Electron Microscopy) PMID 24298142
- PURA: (Intact tissue, none of the above, Mass-spectrometry, Biochemical fractionation) PMID 14532281
- RAPGEF4: (Intact tissue, Cultured neurons, Antibody, Confocal, IP + WB/MSMS) PMID 19734897
- RBMX: (Cultured neurons, Antibody, Wide-field fluorescence, Western blot, Mass-spectrometry, Biochemical fractionation) PMID 22238095
- RELN: (Intact tissue, Antibody, Electron Microscopy) PMID 10725376
- RGS14: (Intact tissue, Antibody, Electron Microscopy) PMID 20837545
- RHEB: (Intact tissue, none of the above, Mass-spectrometry, Biochemical fractionation) PMID 27898073
- ROCK2: (Intact tissue, Antibody, Electron Microscopy) PMID 22986902
- RPL10A (ribosomal protein L10a): (Intact tissue, none of the above, Mass-spectrometry, Biochemical fractionation) PMID 16507876
- RPL12: (Intact tissue, none of the above, Mass-spectrometry, Biochemical fractionation) PMID 21170055
- RPL14: (Intact tissue, none of the above, Mass-spectrometry, Biochemical fractionation) PMID 21170055
- RPL18A: (Intact tissue, none of the above, Mass-spectrometry, Biochemical fractionation) PMID 16507876; (Intact tissue, none of the above, Mass-spectrometry, Biochemical fractionation) PMID 25211037
- RPL23: (Intact tissue, none of the above, Mass-spectrometry, Biochemical fractionation) PMID 16507876
- RPL30: (Intact tissue, none of the above, Mass-spectrometry, Biochemical fractionation) PMID 25211037; (Intact tissue, none of the above, Mass-spectrometry, Biochemical fractionation) PMID 21170055
- RPL38: (Intact tissue, none of the above, Mass-spectrometry, Biochemical fractionation) PMID 21170055
- RPL4: (Intact tissue, none of the above, Mass-spectrometry, Biochemical fractionation) PMID 16507876
- RPL5: (Intact tissue, none of the above, Mass-spectrometry, Biochemical fractionation) PMID 15020595
- RPL6: (Intact tissue, none of the above, Mass-spectrometry, Biochemical fractionation) PMID 15169875
- RPL7 (ribosomal protein L7): (Intact tissue, none of the above, Mass-spectrometry, Biochemical fractionation) PMID 21170055
- RPL8: (Intact tissue, none of the above, Mass-spectrometry, Biochemical fractionation) PMID 21170055
- RPLP0: (Intact tissue, none of the above, Mass-spectrometry, Biochemical fractionation) PMID 21170055
- RPS13: (Intact tissue, none of the above, Mass-spectrometry, Biochemical fractionation) PMID 21170055
- RPS14: (Intact tissue, none of the above, Mass-spectrometry, Biochemical fractionation) PMID 21170055
- RPS18: (Intact tissue, none of the above, Mass-spectrometry, Biochemical fractionation) PMID 21170055
- RPS19: (Intact tissue, none of the above, Mass-spectrometry, Biochemical fractionation) PMID 21170055
- RPS25: (Intact tissue, none of the above, Mass-spectrometry, Biochemical fractionation) PMID 21170055
- RPS27: (Intact tissue, none of the above, Mass-spectrometry, Biochemical fractionation) PMID 21170055
- RPS3: (Intact tissue, none of the above, Mass-spectrometry, Biochemical fractionation) PMID 21170055
- RPS6KA1: (Intact tissue, Antibody, Electron Microscopy, Western blot, Biochemical fractionation) PMID 10517950
- RPS6KC1: (Intact tissue, none of the above, Mass-spectrometry, Biochemical fractionation) PMID 25211037
- SAMD4A: (Cultured neurons, Antibody, Confocal, Biochemical fractionation, Western blot) PMID 22201125
- SH3KBP1 (SH3 domain containing kinase binding protein 1): (Cultured neurons, Antibody, Confocal, IP + WB/MSMS) PMID 20551902
- SHANK1: (Cultured neurons, Antibody, Confocal, Biochemical fractionation) PMID 18272690
- SHANK2: (Intact tissue, Antibody, Electron Microscopy, Confocal) PMID 10414979
- SHANK3: (Cultured neurons, Over-expression, Super resolution) PMID 23719161
- SHARPIN: (Intact tissue, Cultured neurons, Antibody, Confocal, Western blot, Biochemical fractionation) PMID 11178875
- SLC6A9: (Intact tissue, Antibody, Electron Microscopy) PMID 15749988
- SNAP47: (Intact tissue, Antibody, Electron Microscopy, Confocal) PMID 28751858
- SOS1: (Intact tissue, Antibody, Electron Microscopy, Western blot, Biochemical fractionation) PMID 10517950
- SPOCK1: (Intact tissue, Antibody, Electron Microscopy) PMID 8626787
- SRGAP2: (Cultured neurons, Antibody, Confocal) PMID 22559944
- STAT3 (signal transducer and activator of transcription 3): (Intact tissue, Antibody, Electron Microscopy, Western blot, Biochemical fractionation) PMID 10891587
- STRN: (Intact tissue, Antibody, Electron Microscopy) PMID 9607707
- SYNCRIP: (Intact tissue, Cultured neurons, Antibody, Confocal, IP + WB/MSMS) PMID 20131911
- SYT1: (Intact tissue, Cultured neurons, Antibody, Electron Microscopy, Microscopy) PMID 28686803
- TACC3: (Intact tissue, Cultured neurons, Antibody, Confocal, Western blot, Biochemical fractionation) PMID 11980711
- TAMALIN: (Intact tissue, Non-neuronal tissue, Over-expression, Antibody, Western blot, Biochemical fractionation, IP + WB/MSMS) PMID 11850456
- TANC2 (tetratricopeptide repeat, ankyrin repeat and coiled-coil containing 2): (Cultured neurons, Over-expression, Confocal, IP + WB/MSMS) PMID 30021165
- TSC1: (Intact tissue, none of the above, Mass-spectrometry, Biochemical fractionation) PMID 25211037
- TSC2: (Intact tissue, none of the above, Mass-spectrometry, Biochemical fractionation) PMID 27898073
- UBE2V1: (Cultured neurons, Intact tissue, Antibody, Confocal, Biochemical fractionation, IP + WB/MSMS, Western blot) PMID 28973854
- USP8: (Intact tissue, Cultured neurons, Antibody, Confocal, Western blot, Biochemical fractionation) PMID 25505317
- VAMP2: (Cultured neurons, Intact tissue, Antibody, Electron Microscopy, Confocal) PMID 26488171
- VHL: (Intact tissue, Antibody, Western blot, Biochemical fractionation) PMID 26972007
- ZDHHC2: (Cultured neurons, Intact tissue, Antibody, Antagonist / agonist, Confocal, Biochemical fractionation, Western blot) PMID 19596852

Further genes annotated to more specific terms (186):
LRP1, GRIN2B, PTK2B, EFNB2, NTM, CNIH2, LRFN1, CASK, PSD, RGS7BP, TRAPPC4, IGSF21, RNF10, SLC30A1, LRRC4B, IL1RAPL1, PACSIN1, NOTCH1, GRIA3, SYNDIG1, GRIN2D, CELSR3, ERBB4, SYNGAP1, IGSF9,
DLG1, ABR, NOTCH2, SIPA1L2, CFL1, DLGAP1, CTNND1, CHRNA7, ABHD17B, ROBO2, FAM81A, ATP2B2, DCC, EFNB3, NECTIN3, NPTN, LRP8, CHRM1, LRFN3, DNM2, SORCS3, PTPRF, GAPDH, DRD3, GPR158,
DLGAP2, ARC, AKAP5, GRID2, GRIK5, LZTS1, PDE10A, RYK, PTPRZ1, CLSTN3, SCRIB, GRIN2A, ELFN1, DGKB, DGKI, GSG1L, IGSF11, CRIPT, ADCY1, P2RX2, MDGA2, NSG2, NLGN4X, BCR, GRIN3B,
EXOC4, CTNNA2, ADAM22, FABP5, GRIA2, ADRA2A, VDAC1, FGF22, CRHR1, WWC1, STX1A, PTPRO, TNIK, DLG2, IQSEC2, TANC1, DLG3, OPRD1, CACNG7, RGS9, ARHGEF2, AFDN, SCN8A, LIN7B, TMEM240,
GRID2IP, VANGL2, NR3C1, LRRC4C, LRRC7, SHISA9, ACTN2, PTPRT, KCNT1, CSMD2, NETO2, GRIA1, OLFM1, TMEM108, ELFN2, CACNG4, GRIN2C, SLC16A7, LRFN4, CACNG8, NOS1, SNX1, ADGRB3, ANP32E, KCNAB2,
CLSTN2, CACNG2, DICER1, CTNNB1, AKAP9, MMP9, SHISA6, OLFM2, GRIK3, CLSTN1, NR3C2, GRIA4, NEO1, IQSEC1, SEMA4F, EPHA7, INA, SEMA4B, ABHD17A, NRCAM, CHRM3, NETO1, SEMA4C, GRM1, USP6,
ITGA8, RTN4, P2RX4, ADRA2C, SH3GL1, GRID1, ASIC1, CABP1, KCNH1, NRG1, PRRT1, DLG4, LRRTM2, ASIC2, CDKL5, SH3GL3, PLPPR4, CNKSR2, CHRM4, TIAM1, FYN, LRRTM4, PRR7, MPP2, LRRC4,
LRRTM3, CACNG3, SLITRK5, MDGA1, LRFN2, LRFN5, SLITRK3, GRIN1, DRD5, GRIN3A, SLITRK1

Synaptic term: postsynaptic density
Identifier: GO:0014069
Parent terms: under postsynaptic specialization
Child terms with annotated genes: postsynaptic density, intracellular component (50); postsynaptic density membrane (143)
